# NCIH727

Organism: Homo sapiens
Source: Harmonizome dataset CCLE Cell Line Gene Expression Profiles
Set type: cell line
Association: gene-cell line associations by differential expression of gene across cell lines
Measurement: gene expression by microarray

disease: carcinoid (Cell Line Ontology, CLO_0008111)

High expression (440):
OPCML, TSPAN11, TRPC6, ARSL, MTCH2, NHLRC2, PSMC3, H2AP, ZC3HAV1L, FSD1L, SMIM7, LOC100506691, UPF1, PCDHA2, ST6GAL2, ARCN1, B3GNT6, B3GALT1, KCNK10, UPP2, B3GAT1-DT, ANKS4B, C2CD4A, AKAP7, PCDHAC1,
SKIL, PKD1L1, GLYCTK, PRSS3P2, PSMD11, RDX, CALY, PHEX, KLHL3, ADAM28, MAP4K3, RPH3AL, DPAGT1, BACE1, MAT2A, TMEM176B, VIL1, GOLGA7B, LINC00261, CAPN8, KCTD16, SYTL5, PTPRN, SST, AGTR1,
ADCYAP1, CLCA1, MTERF2, RAB30, B3GALT2, ARID3A, GP2, LRP5, ARL2, RASSF10, WDR24, TLE5, CNOT11, SLC1A7, ISX, UNC13A, ZFP91, TMEM176A, ZNF254, HACD3, YAE1, CHGB, CPD, GUCA2B, SYT13,
TMEM141, ZNF85, TMEM205, DOCK6, HOXB6, SCOC, TIRAP, ADCY8, ANO3, BPIFB2, CALCA, CATSPER1, RIMKLA, ATP2A3, FAM201A, F2, VIP, DDX3X, RFX6, ATG4D, NWD2, FAM9B, SCN7A, EDEM3, SERPINA10,
EED, UBQLN1, C1orf210, REX1BD, KRT222, CMTR2, FAAH2, APOBEC1, FAM199X, STARD10, CLINT1, IGF2-AS, NABP2, MADD, PDE8A, PSMD14, ZNF506, UFD1, FZD10, NTS, NXPH1, CBX5, PRSS1, ARHGAP5-AS1, CALM1,
LINC00589, SCG2, PCDHA9, SNX19, ALLC, CECR7, STT3A, BKGD, VPS54, NAA25, GANAB, ASIC2, LSM4, MRPS35, ATG13, SLC39A5, TMEM263, DPP4, CCDC33, TMEM17, RPS6KA3, NAA40, TDRD5, EML4, GABRG2,
FAM174B, PCBP2, ZNF90, ZNF681, CAPN13, RAP2A, DIP2C-AS1, PIGA, ELAPOR2, RAB39A, AP3B2, ECT2, MYOM3, CSTPP1, IL17B, TMED2, SIX2, IGF1R, TMX2, CHGA, TTR, ZNF615, ZNF468, CACNA2D1, ZG16,
RFK, CLCN4, ASGR2, MAP2K6, RNASE4, PARM1, UBXN4, VEZT, ROM1, DENR, PCDHAC2, ANGPTL3, DDRGK1, ETV1, LOC100507217, ROR2, DCDC1, SLC18A1, LINC00460, PAK1, CPE, DRD2, KDR, IPO8, FOXA2,
EHBP1, DMTN, ATE1, LCOR, TMEM260, FBXO21, LOC145837, NSG2, HPN, AMER3, HMGB3, FOXJ3, ARL5B, TMEM144, JMJD8, SRA1, LOC728730, STS, TMEM179B, RASSF9, DNAJC6, CD99, RCAN3, TMEM156, NRG4,
SPRY1, USP14, ABCG1, STX3, WSCD1, PAGR1, LOC100506860, APOB, DRD1, FADS1, CRNKL1, MARK2, WIZ, COL21A1, IHH, AMBP, KLF3, ATP2C2, PRR5L, VGF, CRYBA2, KIF12, GRIA3, ALG8, ABCC8,
SLCO1A2, TFF1, TRMT112, STX1A, IFRD1, ADGRG1, STYXL1, LNX1, RBM47, FLRT3, HABP2, SRSF8, MRPL42, PLCB1, TBCEL, RBM7, THOC2, HBB, F5, WDR72, FA2H, KHNYN, STIM2, INPP1, ARIH1,
PTGES3, L3MBTL4, KMT5B, SPATA17, ADI1, TMEM33, SCN3B, KXD1, GFPT1, RAB3D, VSIG1, CASC15, PPP6R3, ZNF440, SCAMP5, ITLN1, G3BP1, TLDC2, MGAT4A, SMCO4, PWWP2A, PARPBP, SMC1A, NARS2, B3GALT5-AS1,
DIABLO, BMPR1B, CREBZF, PLEKHA1, RAB3B, FFAR4, HDGFL3, UBE2D2, GLTPD2, KCNF1, TMEM178A, PHYHIPL, RGS7, LINC02381, TMEM59, GUSB, POU6F2, TM4SF5, NEUROD1, IYD, SGK2, TMEM135, SORL1, HOXB8, CDHR2,
PELI2, KCNK3, SLC51B, BIN1, SLC44A5, HOXD9, GNL3L, PATL1, CCDC34, SLC35D1, TCIM, APOA2, ANG, TSPAN8, APOA1, THAP10, PPTC7, NUDT22, SSRP1, AKIRIN1, PROC, NKX2-2, TMC7, PPP3R1, HARBI1,
RIMBP2, TMEM163, AMN, NR2F6, ZMPSTE24, IDH3A, MMP13, FZD5, RAD23A, SPEN, KHDRBS2, SYT7, MAP3K2, APLP2, REG4, DLAT, SLC12A2, PDK4, TMEM41B, PKM, KCNIP4, COPE, A1CF, SLC36A4, RIPPLY3,
MBP, GUCA2A, HIGD1A, PTS, KCNH7, ACER3, DLL4, CCDC142, PIWIL1, TFF3, ETFRF1, EFCAB11, SERPINA1, POLA2, CIDEC, SPINK1, PPCS, LRATD1, XIRP2, RNF148, TTC3, PGAP6, PAEP, LYPLA2, GLYATL1,
TUBA4A, HIPK3, HFM1, PLCXD3, C5, SCARB2, DSCAML1, COLCA1, KDM5C, TTC22, SERINC3, SDR16C5, CHORDC1, RAB21, FRK, TMBIM4, IGSF22, CCDC148, COMP, TRBC2, ZNF44, GPER1, PLSCR2, SYT2, DGAT2,
RAPGEF4, OTULINL, SLC39A9, ST18, PAH, ARSD, RGS17, ZNF14, VPS29, POU2AF3, TBX5, POLR3B, NPTX2, KIF3B, HOXB-AS3

Low expression (629):
DCAF7, DDX42, NR2E3, FTSJ3, APTX, DDX5, GNA13, INSL4, MYCN, KCNH1, NT5C1A, EXOC7, CNGB1, ZCWPW1, BCL6B, TLK2, ZP2, SMARCC2, TUBB1, PLIN1, MDGA1, TBC1D10A, PRPSAP1, AQP2, IRGC,
MED13, STRADA, CCL7, DEFB129, LGI4, QRFPR, SLC5A8, SAP30BP, BNIP2, GPR162, DENND2C, BMP15, GNL1, AKT2, SLC22A6, IHO1, GRM4, CACNB1, LACRT, CMTR1, RHCG, CAMSAP1, RILPL2, FBXO24, TACO1,
ZNF366, BCL2L10, CD74, CIC, KLK15, LOC728024, DHRS12, HRCT1, BMP5, CSDE1, URB1, IL22, EFNA4, INTS1, MED24, OXLD1, PSG1, IQCF2, LOC286114, INTS2, PRSS33, ERVW-1, TRAV17, CCDC27, HELZ,
AOC4P, VCF1, MSMB, ATP4A, P2RX2, GOLGA3, VSTM4, TGM7, KIAA1328, FAM20A, ADAMTS13, BPTF, RAB29, DHX40, NSUN4, TTC16, GCSAML, P2RX3, MYOZ3, CCIN, OPN1SW, CLASRP, FAM171A2, FRMD1, TBC1D10C,
DIRAS3, SOX1, STRIP1, CILP2, C15orf32, CRYBB3, TMEM94, RNF216, FRS3, DGKI, DRD4, POU3F2, PDE1A, ADAMTS12, MIXL1, PRR16, LZTS1, DCAF6, PCDHGC3, SHPK, LRRC75B, ORMDL3, RAX2, BCAS2, NEUROG1,
CHRNA10, POU2F3, SHANK2-AS3, CCDC169, GNPTG, SPMIP9, GTF2H4, MCCC1, C10orf53, RHOJ, MBD3L1, NMUR2, TERB2, MSC, MATN1, SLAMF9, ADORA2A-AS1, IQCC, GARNL3, GPR31, SF3A3, IGHV3-73, ENTPD1, STX1B, TRPC2,
RHBDL1, FAM209B, RRAGC, MAP3K10, SLC28A1, AZU1, GP9, COMMD2, NPHS1, OTX1, GFRA2, DCD, ITGAX, SFTPC, NGF, GPR85, BRAT1, MYF5, XYLT2, GPR15LG, CASP12, SPAG8, UROD, CHIC1, MAGEA10,
CYP11A1, VPS8, ZNF581, CHIT1, DMAC1, TMEM132E, GRIN3B, TTYH2, PSMC5, GNGT2, ACSF2, FKBPL, FGFRL1, SBSPON, GBP5, DOK6, RPAP1, NOL11, EXOC3, NXF5, NKX2-1, OLIG2, ISLR, SERF2, IGSF1,
DUOXA1, CDC42EP4, JPT1, SCARF2, ZFAND3, MCMDC2, KIF25, CSNK2B, KRT32, CDH18, PRRT1, ABCA12, SLTM, IGBP1, ARHGAP10, LOC100506476, IRGM, PLXDC1, CCDC152, STON1, FLT4, CDKL3, LRRC39, HR, IMPDH1,
C1QTNF7, ZSWIM8, SPTBN4, MRPS22, LOC100507480, CSNK1A1P1, ENDOU, DPYS, TRAPPC3, PPP1R37, AFF3, TTTY10, C10orf67, EIF2D, DYNLT5, CACNG1, SMO, MYRF-AS1, SMG8, CFAP91, GABRR2, POLN, MTR, PAQR7, DAZL,
PPARD, GSX1, ASIC1, ADRA2B, TNK2, PKLR, TRIM33, HCRTR1, LOC100132356, HTR3B, PATE1, ADGRF1, SIGLEC7, WDR81, RHBDL3, NOX5, LRRC47, RUNX1T1, SSC5D, GTF2E1, PNMA8B, NXPH3, LINC00474, KCNJ9, IGSF10,
IQCF5, LPAR3, SF3B5, NR4A3, RARG, CCDC127, NR6A1, MMP28, MIR99AHG, LOC541472, GPHA2, FAM131B, NFATC2IP, MADCAM1, CMAHP, GCK, CHAD, FLJ13224, AMZ2, GRM5, NFIX, RARA, MUSK, TTLL10, IRAG1,
MAPKBP1, ABCA8, ERF, HBM, RBSN, TEKT1, TLR8, PADI4, TTYH1, TEF, ACAD9, KCNIP2, OPRM1, ACSBG2, TEPSIN, KANK3, ZAP70, CERS5, HGF, INTS15, MRPL36, CYP4F22, WDR70, UBE2L6, CASTOR1,
CASZ1, SLC5A1, TYROBP, FBP2, TULP2, CMTM5, CST11, KCNA3, FOXI1, LAT, NKAPL, LINC01565, C6orf89, TAF15, ATP11C, PUS10, S1PR5, CORIN, TSPAN32, MUCL3, CEND1, TCF7, GARIN1B, PPP1R9B, IGKC,
PSMG3, RDH8, TEX36, DNASE2, KLHL17, SNX32, DROSHA, APOL4, FOXN4, SH3BGRL, LOC284648, ACHE, RYR1, HPR, RGS5, RTEL1-TNFRSF6B, LOC100507065, AHDC1, PTGER3, IL1RN, LOC100507477, FLT3LG, PRRC2A, GYPA, LZTS2,
MMRN2, PTPRD, DPP6, LRFN2, CNTN2, PSPN, HEATR6, HPS1, RNF213, KCNE2, DEUP1, ASB4, AP2S1, LOC339568, PTGDR, SLC17A2, ZNF169, TNFRSF4, LYG2, FUT2BP, SNX8, RANBP6, TP53TG5, GUCA1B, MPIG6B,
TACR1, NCR3, NALCN, DNAJC13, LOC100507165, PIK3CD-AS1, KCTD2, ITGB2, IL36B, CCL19, GJD4, TEX38, PDIA2, VXN, KCTD1, GRIK4, LOC339298, GFRA4, POU4F3, KCNJ5, DDO, SVIP, MROH8, SEPTIN6, GSTA3,
HPYR1, NOBOX, PTCHD1, RPL15, PTGIS, KLLN, CAPNS2, MAPK10, CASP10, ICE1, OGFOD3, CERS3, PCDHGC5, ZFYVE26, PAX2, DAGLB, SOSTDC1, CNTD1, UCN3, CACNA1E, LURAP1, THPO, RAB6B, TRAV13-2, GLIS1,
CD7, ZBED2, ABCF3, LRFN1, TNFRSF13C, NPLOC4, CFAP263, FOXE3, COMMD6, TMEM277P, ADRB3, GRIN1, DLST, TSHR, ASMTL, SSTR4, ARK2C, MORN3, LMO4, TMEM190, BCL2L12, FNDC11, LOC100505718, S100PBP, SEPTIN9,
CELA2A, SHROOM4, GOT1L1, CC2D2A, RUBCN, CYP2A6, MTF1, SOX3, LINC00458, NUDT6, MAP4, LOC643733, NKD1, OR2W1, LOC100499194, NUDT10, CEP95, BCORL1, GRK1, PIK3R4, IL18RAP, TCF25, TBCD, C16orf95, YEATS2,
PURG, EIF2S1, CST7, RBMX, TRIM46, BRINP3, HTR5A, MPP2, WSCD2, ADAM33, VAT1, RGS22, MXRA8, HIPK1, PTK7, C11orf40, SULT1A2, PLXNB3, ADCY10, OR3A2, MAST2, PLN, FGF16, BCAN, TSSK3,
SLC6A11, FMR1NB, EDDM3B, NR1H2, CRX, SLC38A12, USP32, LRTM2, NUP214, LOC145694, A2ML1, SYNDIG1L, USP51, ANGPTL2, MAP3K3, CAMK1G, TNFRSF10C, LINC00174, NHLH2, SMIM43, GHRH, ATP6V1G3, CCDC70, SEC22A, IGHV3-7,
RPL23, BEST1, PRRX1, RGSL1, KCNQ4, ECEL1, MAG, CLRN1, PRG2, TIPRL, TSSK6, ZRANB2-AS1, CCDC106, FGF7, PCDHGC4, UNC13D, REEP2, EXOC3-AS1, IKZF1, MARK4, NSMF, FRMD8P1, RING1, MRTFA, MRPS21,
HAND2, CLCA2, RAB7A, FN3K, UNC45B, MTNAP1, IGLV4-3, STEAP4, PIANP, IGLV3-19, CSF3, CCDC184, LOC100507201, SPEM2, FITM1, SRL, ITK, PARP15, NTRK1, ZFHX4, MGC27382, PPP1R27, ADGRG5, MMP27, PDZD2,
NOX1, NSG1, CSNK2A2, CASP5, FPR1, NDUFB6, GANC, STRA6, ERICH3, DCC, LOC100506834, TCAP, ZNF324B, BLTP3A, STX12, LOC91450, SVEP1, KANSL2, ADARB1, ISY1, CALHM5, URB1-DT, LHCGR, ALDH1L1, PRR35,
BIN2, DEFB121, RPL35A, LOC100507054
